Organism: Macaca mulatta
Source: Gene Ontology annotations
Aspect: biological process
Evidence codes: IEA electronic annotation

Genes annotated directly (1):
- ADK (adenosine kinase): involved in, IEA

Further genes annotated to more specific terms (158):
A0A1D5QMD2, A0A5F7ZJD3, A0A5F7ZRZ3, A0A5F7ZTZ8, A0A5F8A4Z4, A0A5F8AJS7, ACACA, ACACB, ACLY, ACOT7, ACSL1, ACSL3, ACSL4, ACSL5, ACSL6, ACSS1, ACSS2, ADA, ADA2, ADCY1, ADCY10, ADCY2, ADCY3, ADCY4, ADCY5,
ADCY6, ADCY7, ADCY8, ADCY9, ADSL, ADSS1, ADSS2, AFMID, AK1, AK2, AK3, AK4, ALDOA, AMPD1, AMPD2, AMPD3, APRT, ASPDH, ATIC, ATP5F1A, ATP5F1B, ATP5F1C, ATP5F1D, ATP5F1E, ATP5MC1,
ATP5MC2, ATP5MC3, ATP5ME, ATP5MG, ATP5PB, ATP5PD, ATP5PF, ATP6, ATP8, COASY, COX11, DCAKD, DCK, DECR2, DGUOK, DIP2A, DLAT, DLD, DLST, DONSON, ELOVL1, ELOVL3, ELOVL4, ELOVL5, ELOVL6,
ELOVL7, F6ZYK2, F7ALL9, F7CRT4, F7GMK9, F7H566, GART, GCDH, GMPS, GUCY1A1, GUCY1A2, GUCY1B1, GUCY2C, GUCY2D, GUCY2F, GUK1, HAAO, HPRT1, IMPDH1, IMPDH2, KMO, KYNU, LOC698764, LOC699117, LOC706691,
LOC707476, MAPDA, MED8, MIMS2, MMUT, MTHFD1, NADK, NADSYN1, NAMPT, NAPRT, NME1, NME2, NME3, NME4, NME5, NME6, NME7, NME9, NMNAT1, NMNAT2, NMNAT3, NMRK2, NPPA, NPPB, NPPC,
NPR1, NPR2, NUDT2, OAS1, OGDH, PAICS, PANK1, PANK2, PANK3, PANK4, PAPSS1, PAPSS2, PCCA, PDHA1, PDHA2, PDHB, PDHX, PFAS, PNP, PPAT, PPCS, PRPS1, PRPS1L1, PRPS2, PRPSAP1,
PRTFDC1, QPRT, SHMT1, SLC25A13, SLC4A7, STOML2, TGFB1, TK2

GO term: purine-containing compound biosynthetic process
The chemical reactions and pathways resulting in the formation of a purine-containing compound, i.e. any compound that contains purine or a formal derivative thereof.
Identifier: GO:0072522
Synonyms: purine and derivative biosynthetic process; purine-containing compound anabolism; purine-containing compound biosynthesis; purine-containing compound formation; purine-containing compound synthesis
Parent terms: is a biosynthetic process; is a purine-containing compound metabolic process
Child terms with annotated genes: purine nucleotide biosynthetic process (118); purine nucleobase biosynthetic process (7); coenzyme A biosynthetic process (8); purine nucleoside bisphosphate biosynthetic process (2); urate biosynthetic process (1); purine nucleoside biosynthetic process (6); purine-containing compound salvage (21); acyl-CoA biosynthetic process (31)
